Regulator: Rarb (retinoic acid receptor, beta)
Organism: Mus musculus
Source: RegNetwork

Targets (35):
Asxl1, Cnot9, Col1a2, Cryab, Ctnnb1, Ep300, Fas, Fli1, Flii, Grip1, H1f0, Hoxa1, Ing4, Jun, Lamb1, Lgals12, Mdk, Ncoa2, Nkx2-1, Npdc1, Nr3c1, Pck1, Pcp2, Pou5f1, Rara,
Rarb, Rxra, Scd1, Sirt1, Tgfbr3, Tgm1, Tgm2, Trh, Ucp1, Zfp423
